Organism: Homo sapiens
Source: Enrichr library PhenGenI Association 2021
Set type: genes mapped to variants associated with a trait
Resource: https://www.ncbi.nlm.nih.gov/gap/phegeni

Genes (415):
CHRM3, NIPA2P2, TLCD4-RWDD3, GALNT2, RNU6-34P, STXBP6, IQSEC1, BEND7, CPM, EFR3A, MIR5583-1, MIR4300, TIMM21, TRAM1L1, GALNTL6, MIR4275, LINC01699, SYNE1, PCCB, NELL1, FGA, RALYL, CHD9, TUSC3, FAM184A,
RBFOX1, OSBPL3, MAGEC2, DNAJA1P5, TMEM179, ARFGEF3, SPATC1, TOMM22P6, SLC22A5, GIMAP6, PAK5, FOXN3, LINC02872, RPL12P40, GZMB, LPP, C6orf118, SH3PXD2B, CSTP1, UCHL3, SLC39A12, TLCD4, RPSAP35, SDK1, RPL23AP12,
LHFPL4, LOC101927066, RPGR, TMEM248P1, PHACTR2, LIN28A, BARHL2, PWRN2, POM121L3P, LOC102724900, MB, CDH10, RPS26P25, POU1F1, IRF1, HTR1A, NPM1P31, SLC23A2, ZNF423, NLRP3, RPL10AP3, CDH9, LGI1, PLRG1, KCNQ1,
LIPA, RGS7BP, RPL6P11, DOK7, UBE2D2, MIR1202, CTNND2, CNTN3, ISCA1P1, ZBTB16, MIR4641, MS4A4E, COL4A1, RASD2, NOX3, LRRC4C, NIPA2P5, LOC151121, ABCB5, MSNP1, LOC157273, ZNRF3, COPRS, SLC22A4, ZNF683,
SPTSSA, SPOPL, RPL19P16, FENDRR, NATP, THAP12P2, PGBD3P1, SYBU, VIT, GCA, CYB5A, LINC01422, NUDT12, CDH22, KAZN, DCHS2, HSP90AB2P, UNC13C, TMEM170B, FGG, IL1R1, TRPM3, GADD45G, IL38, LETR1,
CUX2, PIKFYVE, MARK2P13, WDR11, LINC00898, PHB1P14, ERICH1, ZRANB1, RPL6P10, CPS1, EPS8L3, CHN2, ADCY8, LOC101927766, OR7H2P, PTPRN2, CDH20, LINC00499, CAMTA1, FGB, RAB5C, NANOGP4, LOC100506603, BMAL1, MIR4770,
TRC-GCA6-1, PDE4B, KRT8P25, GRIK2, RPL18P6, LOC90768, RNU7-51P, RPS6P4, LRAT, MIR661, CACNA1E, NLGN4X, AOX2P, SUGT1P4-STRA6LP-CCDC180, H2ACP1, NR3C2, BCL2, SLC16A7, PCSK2, SSTR2, ATG4C, SNX19, KNG1, ATP6V0A4, MDFI,
CNTNAP5, FARS2, COL11A1, UBE2H, RPL3P8, RNA5SP171, ARPP21, RPL17P45, SLC35F3, CFHR5, IGBP1P5, LINC00351, PARP1, MTND5P3, NEURL1B, FLJ45513, RBM48P1, ABCA12, ACTRT2, YWHAZP1, MIPEPP2, PSMA7P1, TPT1P13, SEPHS1, KCNMA1,
MIR3936HG, CNTN5, AFDN, CETN3, EGLN3, PLCH1, ZFP36L1, JMJD1C, YBX1P9, UTP6, LOC285768, PITRM1-AS1, LOC101928923, DLX4, AKNAD1, SLFN5, MIR548AG2, LEPR, BNC2, RPL31P59, THSD7A, HNRNPA1P2, OR55B1P, HMGN1P31, TBC1D22A-AS1,
HGFAC, H6PD, GRIA2, TMEM161B, EMCN, RUNX2, PPP1R3B, LOC100128993, SEMA3A, RPL17P35, DIP2B, CICP26, SH2B3, LAMP2, COLEC11, IFT70A, FMN1, CD300LF, SUMF1, PTPRM, SERTM1, RASSF10, ARL6IP1P3, GRINA, ZDHHC14,
ASTN2, APOOP5, ST8SIA2, HDLBP, MKRN1, RAB37, LOC100499484, TNKS, PKD1L3, STK32A, MIR924HG, STARD3NL, MS4A6A, RPL23AP62, PROM1, EIF4BP1, ACAD10, RAB9BP1, ERCC6L2-AS1, SRPX, CCNH, EIF4G3, CRBN, ECSCR, GGTLC1,
TRK-TTT17-1, CDH4, RPS27P27, RPSAP64, RWDD3, LOC101929460, HYKK, CLDN20, IL5, TOMM7, MIR383, GPR85, MIR107, ADTRP, NPSR1-AS1, SGIP1, ENTREP2, EPDR1, MYL12B, IL1RN, COX7A2P2, FBN3, AFF2, SNORD93, GUCY1A2,
KLF6, SMIM30, TDRP, SMOC1, ST3GAL6-AS1, VGLL3, LTV1P1, RDXP1, FRY, UBE3D, RPL26P5, CACNB2, RNA5SP156, CSMD1, HNF4A, EEF1A1P27, SEZ6L, DHODH, CCT5-2P, LOC339975, CTAGE12P, SHANK3, FLJ33581, MIR5008, FHIT,
TTC17, BANP, PPP1R14BP4, TMEM87A, UMODL1, TPP2, FARP2, SPANXN4, MIR365B, CFAP54, LINC00290, CDK17, PDIA5, NCOA3, MIR3667HG, RPL21P80, FLJ31662, VPS13C, DAPK1, IMMP2L, RPL3P12, ANGEL1, SLC9A9, RNA5SP397, SPPL2A,
IL6R, MAGOH3P, NPM1P5, RPL35P8, F13B, QKI, RPS20P25, ZNF326, ANXA2P3, TTC34, CARINH, CNTN4, SLC44A3, PPP2R3A, KLHL4, F11, RESF1, ZNF469, PRR12, SAR1AP3, RPL31P23, RLN1, PLEC, WRNIP1, PRR15,
HNRNPA1P4, LOC101928118, MIR4460, GTF3AP4, ARSA, STING1, CAMK2D, BICD1, F2R, MIR1269A, PPP2R2B-IT1, MRM3P2, MIR5704, RABGAP1L, CAPN3, PANK1, RBPJ, DENND2A, NDN, LINGO2, MIR3660, UNQ6494, KRT18P32, MIR4633, ERBB4,
HCG23, SNORD3P3, NAA35, PPP1R10P1, LOC101927032, RPS19P6, CARD11, PCDH10, SNX13, SPSB1, NCAM1, RNF6, ROBO2, CPSF6, LOC101927914

Gene set: Fibrinogen
